Organism: Homo sapiens
Source: Rat Genome Database disease ontology annotations
Evidence codes: EXP inferred from experiment; IAGP association of genotype and phenotype; ISS sequence or structural similarity

Genes annotated directly (2):
- IDS (iduronate 2-sulfatase): EXP from CTD; IAGP from ClinVar; IAGP from OMIM; 75 more
- IDUA (alpha-L-iduronidase): IAGP from ClinVar PMID:12203999

Disease: mucopolysaccharidosis II
A mucopolysaccharidosis characterized by a deficiency of the lysosomal enzyme iduronate sulfatase.
Identifier: DOID:12799
Synonyms: deficiency of iduronate-2-sulphatase; Hunter's syndrome; Hunter syndrome; Hunter syndrome, gargoylism; I2S Deficiency; IDS deficiency
Parent terms: is a mucopolysaccharidosis; is a X-Linked Intellectual Developmental Disorders
